# acetylation-dependent protein binding

Organism: Homo sapiens
Source: Gene Ontology annotations
Aspect: molecular function
Evidence codes: IDA direct assay

Binding to a protein upon acetylation of the target protein.

Genes annotated directly (2):
- BRD2 (bromodomain containing 2): enables, IDA (has input STAT3) PMID:28262505
- EP300 (EP300 lysine acetyltransferase): enables, IDA (has input STAT3) PMID:18782771

Identifier: GO:0140033
Parent terms: is a modification-dependent protein binding
